Organism: Homo sapiens
Source: Comparative Toxicogenomics Database

Marker or mechanism genes (3):
- APC (APC regulator of Wnt signaling pathway): PMID 24430131
- CSF2 (colony stimulating factor 2): PMID 11732872
- IRF4 (interferon regulatory factor 4): PMID 38164749

Therapeutic target genes (3):
- AVP (arginine vasopressin): PMID 6983645
- BCL6 (BCL6 transcription repressor): PMID 38164749
- LTF (lactotransferrin): PMID 15651117

Disease: Gastrointestinal Hemorrhage
Identifier: MESH:D006471
